Transcription factor: IRF1 (interferon regulatory factor 1)
Species: Homo sapiens
Database: ChEA3 tissue library, adipose
Content: genes co-expressed with the factor in samples of this tissue

Co-expressed genes (300):
NFKBIA, ICAM1, NFKB2, TNFAIP3, C2CD4B, MOB3C, PPP1R15B, CCL2, CXCL2, TRIB1, RELB, SEMA4A, NFKBIZ, SELE, SOCS3, NFKBID, CSRNP1, IL4R, CCL8, LRG1, GCH1, JUNB, ADAMTS4, ARID5A, SLC25A25,
VCAM1, ETS2, CSF2RB, ADAM8, MAP3K8, NFKB1, BCL3, CX3CL1, TAP1, RPS16P5, BIRC3, PIM1, CHD1, NUAK2, KDM6B, NAMPT, PLSCR2, SLC2A3, RNF19B, CD83, NR4A3, ZNF460, ITPKC, JAK3, RP11-16E23.4,
SLC25A44, NFATC2, FDPSP3, RPL3P6, ICAM4, OSM, FOSL2, MCL1, PLK3, RALGDS, PLCG2, PDE4B, UBE2CP3, NRSN1, RFX2, GADD45B, FOSB, GBP1, SERTAD1, EIF4EP1, VNN3P, CTD-2036J7.1, SH3TC1, CYTH1, ZC3H12A,
HBEGF, LIPN, TNFAIP6, NOD2, LONRF3, RP11-43D4.2, SBNO2, PPP1R15A, KRT8P9, LETM2, NFKBIE, RND1, PDCD1, MARK2P8, RP1-47A17.1, RP11-631M6.3, TNFAIP2, SIK1, ZNFX1, BANF1P1, IGLV2-11, PEBP1P3, IL17REL, PDCL3P5, ICOSLG,
ISG20, NR4A1, ZFP36, RP11-391L3.5, STAT3, CD69, C11orf96, UPP1, CH17-60O17.5, C11orf91, ACAP1, RASSF5, ACSM6, ETF1P2, CTC-232P5.4, NFATC1, CCDC88B, TNFRSF4, IGHA2, SPSB1, EGR3, PIM2, AKNA, IGKV1-33, ZBP1,
EVA1C, IGHV4-55, RHOB, GPRC5A, GPR132, IGHV2-26, CH507-9B2.1, ADAMTS1, DUSP2, UGCG, SAMSN1, OR2I1, PREX1, MYC, CYTIP, ALOX5, TRA2B, IGHV3-64, C3orf36, IGKJ5, RP11-456P18.2, CD274, PPRC1, CYSLTR2, IGKV4-1,
CXCL10, LRRC55, SPATA31G1, DNAH17, SLC11A1, GPRC5D, LIMK2, IGHV3-74, ZNF394, ZNF354B, PNRC1, ADGRG3, TREML4, RPS20P22, OXNAD1, IL32, CEMIP2, TNFRSF10C, IGKV3-15, IGHV3-21, KIF21B, CCL20, DLC1, SOD2, KCNA3,
LCN10, RHBDF2, KLF10, RP11-486B10.4, IGLV3-21, DGKD, KLF4, SH2B2, JMJD1C, IGHV1-2, IGLL5, MIDN, IGHG2, POLR3E, MARCHF3, BHLHE40, SORL1, FCAR, RP5-916O11.3, IGHV1-46, CYLD, IGHV4-61, CD300E, RP11-293A21.2, SLAMF1,
IGLV1-44, PGAP1, DUSP1, NR4A2, IGHV4-39, ARAP2, MAP3K14, MGAM, TLNRD1, CDH19, IL18R1, ADAMTS9, HELZ2, FPR1, PPP1R10, RP11-274J7.3, IGLC7, IGLC1, CD6, IGLV1-51, RP11-294C11.2, CH17-60O17.7, IGKV1-9, IGHV3-33, ZNF331,
IGLV3-19, IGHG1, MYO1F, IGKV1-27, AC233755.1, CASP4, LDLR, AC141272.1, IGLV1-40, CFP, IGLC3, USP36, IGHA1, RRP12, MXD1, ICAM3, HSPA6, IMPDH1P10, IGHV4-28, CH17-212P11.4, PADI4, RP11-86K22.1, CH17-212P11.5, ELL, ATF3,
NLRP3, AC012314.19, MZB1, IGLV4-69, IGKC, RPL12P31, IL18RAP, C7, TAMALIN, C10orf105, HIVEP1, HCK, THBD, RP11-142L1.3, RP11-392A14.9, RIPK2, PLLP, ALDH7A1P2, IGLV1-47, CTD-2007N20.1, IGKV1D-13, IGHV3-43, IGKJ4, RGPD5, BLZF2P,
IRAK2, IGLV6-57, PLA1A, SOX17, CIITA, RP11-415I12.2, RRP8, SLC12A7, RALGAPA2, TBX20, FCN1, TAF4B, KLHL15, IGLV1-41, IGHJ6, BEST1, DENND3, CDC42EP2, RGS16, CYP7A1, IGHJ4, CDC42EP4, SEMA6B, SLC10A1, CCL4L2
